Organism: Drosophila melanogaster
Source: FlyEnrichr library GO Biological Process 2018
Set type: genes annotated to a Gene Ontology biological process

Genes (33):
hppy, Vav, tay, Pi3K92E, ed, Src42A, Gug, Hrs, Fas2, geminin, lsn, rno, Stam, Sulf1, Chmp1, sl, Ptpmeg, shrb, Vps25, AdamTS-B, Vps2, Cbl, Bap170, kek1, Socs36E,
Vps28, sty, Fak, pum, Vps20, aos, rho-5, Ptp61F

Set: negative regulation of ERBB signaling pathway (GO:1901185)
